positive regulation of type 2 mitophagy
Bos taurus, Gene Ontology annotations

Any process that activates or increases the frequency, rate or extent of type 2 mitophagy.

Identifier: GO:1905091
Synonyms: positive regulation of Park2-mediated stimulation of mitophagy in response to mitochondrial depolarization; positive regulation of parkin-mediated stimulation of mitophagy in response to mitochondrial depolarization; positive regulation of PRKN-mediated stimulation of mitophagy in response to mitochondrial depolarization
Parent terms: is a positive regulation of mitophagy; is a regulation of type 2 mitophagy
Regulates: positively regulates type 2 mitophagy
Aspect: biological process
Evidence codes: IEA electronic annotation

Genes annotated directly: involved in, IEA (4):
HK2, HDAC6, MUL1, CDC37
